Set: INPPL1
Species: Homo sapiens
Database: Harmonizome dataset Pathway Commons Protein-Protein Interactions
Description: inositol polyphosphate phosphatase-like 1. The protein encoded by this gene is an SH2-containing 5'-inositol phosphatase that is involved in the regulation of insulin function. The encoded protein also plays a role in the regulation of epidermal growth factor receptor turnover and actin remodelling. Additionally, this gene supports metastatic growth in breast cancer and is a valuable biomarker for breast cancer. [provided by RefSeq, Jan 2009] (NCBI Entrez Gene Database, 3636)
Link: http://www.ncbi.nlm.nih.gov/gene/3636
Set type: interacting protein
Association: protein-protein associations from low-throughput or high-throughput protein-protein interaction data
Measurement: association by data aggregation

Genes (862):
PPP5C, YWHAG, PTPN12, SLC25A13, TNK1, CAPNS1, INPP5D, SRSF1, ALYREF, EIF4H, MAP3K2, TEC, HNRNPL, RPS3, KRT19, PTGES3, AURKA, PRPF3, CDK9, RPL31, MAP2K2, MYL6, CIRBP, NLK, BCAR1,
MYH9, VIM, RPL6, PSMB1, PPP4R2, ATXN2L, TOP1, XRCC5, SLC25A5, PRRC2C, CBX3, HRAS, PARP1, ACTR2, WIPF1, ARHGAP12, EEF2, CAPRIN1, KRT79, ACVR1B, NQO1, PLEKHA1, LDHA, MARK4, HUNK,
ABI2, EPHB4, DNM3, ARPC2, PRPF8, FGFR1, CDK2, PSMD2, VARS1, SEMG1, MACROD1, SMARCA4, ITGA5, HNRNPA0, DDX17, NUP155, MAP4K3, FUBP1, RPS3A, CAPZB, DAZAP1, ANKHD1, CDC42, RPL4, PHGDH,
HIPK1, HNRNPC, COPA, S100A8, ALPK3, HNRNPM, KRT6B, PSMD3, PDPK1, CASS4, ERRFI1, ANXA2, KIF2C, SRP9, MRPL19, KRT14, RBBP6, EBNA1BP2, HSPD1, RPS5, BCR, VASP, RAB10, CHMP4B, CAMK2B,
CYFIP2, RUVBL2, RPS6KA3, GTF2B, DNM2, G3BP1, EIF4A3, TSG101, TUBA1B, RPL21, NEK11, NAA15, AMPD2, AR, IPO5, ARAP1, RPA1, HBG1, ACOX3, RPN1, TYK2, SIRPA, ACTG1, HIP1R, VAMP8,
LRRK1, SYNCRIP, CPSF7, MYBBP1A, LRRC59, RPS24, RBM4, RPL18A, TCERG1, MAP4K5, ELAVL1, PIK3CA, PDHA1, RBM14, KRT3, AIMP2, TUBB6, DYNC1H1, FARSB, FGD6, PHB2, ACTN4, RPL7A, SLC2A1, GCN1,
NUP93, LARP1, TBK1, KRT2, MYO1D, MLLT1, KIT, MYO10, RPS6KA1, HNRNPD, GAB2, EPHA1, PTPN11, TRAP1, TARS1, YWHAQ, MAPK3, MRPL43, WAS, ASAP2, DDR1, PRKD2, CSNK2B, RPL38, BRD4,
VPS35, EIF3I, U2AF2, ABL2, CCT7, EIF4G1, PUM1, HSPB1, GSTK1, PRMT1, PSMA7, H1-10, SH2D5, NDUFS1, RPL32, CLIC1, WDR6, DHX15, ETF1, DHX16, CD4, RAC1, RPL11, PRDX2, SRSF9,
HSPA1B, IRS2, RFC4, RAP2B, HNRNPDL, MAP3K11, ACTR3, HSD17B10, DNMT1, HNRNPAB, CSNK2A2, H2BC13, NUDT21, IQGAP1, FAU, NQO2, RBM3, PICALM, LIMK2, UBL5, LSM3, JAK1, RADIL, ZYX, RPL15,
PIK3R1, ATP5F1C, AHRR, YARS1, EPS15L1, CSF1R, APOE, HMGB2, NSUN2, LSM1, RPL17, PDCD6IP, GFPT1, SLC25A6, TTBK2, PLEKHA2, EIF2S1, EIF3J, BYSL, PPIA, PGAM5, ADCK1, AARS1, LYN, SH3KBP1,
DYRK1A, MARK2, RPS6, STK16, TNK2, CORO1C, RPS19, UBE2M, CAPN1, RPS21, RPL35, TMPO, TUBB3, EEF1A1, RPS20, PES1, TIAL1, TAOK3, ACAT1, DDX39B, ANAPC7, RPS9, RPL26, YWHAB, SYNJ1,
STIP1, CD79B, BMPR1A, TUBB, DNM1, SCRIB, KRT6A, AGO2, SH3PXD2B, TOMM34, GRB2, TOP2A, CTSD, H1-4, NUCLEOLIN, CLTA, ELMO2, TBC1D15, CCT5, TNIK, PFKL, PSMD13, ITSN1, FLNC, HMGA1,
DDX5, CCT8, ARPC3, MAPRE1, MET, SAR1B, SLIRP, RPL12, PRMT5, ANAPC5, YWHAH, HCK, UBASH3A, MCM2, HADHA, KPNA2, SF3B3, ATF2, ACACA, MCM5, DARS1, VCAM1, RANBP1, MRPS23, LYPLA2,
ANP32B, EGFR, DAPP1, PFDN2, PFKP, ABCE1, RIPK2, ODR4, KRT16, MTOR, MARS1, BMP2K, SH3PXD2A, NTPCR, IARS1, GAK, RPL10, TMEM94, CRKL, SRRM2, NCK2, PRKDC, GAPVD1, RBMX, ANKRD17,
MARK3, NUP214, RPLP0, DSC1, GNAI3, KRT17, HNRNPH3, AURKB, TUBB4B, AP2A1, ERLIN1, SMCHD1, DDOST, RPL10A, GSK3B, ADAM28, MATR3, TNPO1, PI4KA, PAICS, TMX1, ARPC1A, SARS1, ACVR2B, VTA1,
RPS26, CHD4, PPID, RPS15A, SNX18, PFN1, SACK1A, HGS, TYMS, WASF2, MNAT1, MYCBP, NAPA, ATAD3A, MTREX, SPINDOC, HSP90AA1, FLOT1, CAD, ASAP1, GART, CTSH, FUS, DDX6, ABI1,
ITGA4, QKI, MDN1, PSTPIP2, MLF2, NAA38, ACSM3, HSP90AB1, DOCK4, HSPA5, MELK, ARPC5, ACVR1, CCAR1, XRCC6, EIF3K, TAGLN2, SEC31A, S100A7, RPS2, HSPA8, KIDINS220, ALDH18A1, SPTBN1, REPS1,
C2CD5, PABPC1, CD2AP, DDX42, RAVER1, PAK4, LMNA, YTHDF2, MAP3K4, AK2, SRSF6, GAB1, HSPA1L, LMNB1, RPS27, DOCK5, PIK3CB, EPRS1, AP2M1, VAV3, PIN1, SEPTIN7, CTTN, UBE2NL, PSMC6,
RPL13, SEMG2, AAK1, LRPPRC, HNRNPH1, KRT73, MAP4, UPF1, SORBS1, AFDN, PSME3, NCKIPSD, GMPS, FBL, NUP210, PYCR1, JAK2, RPL23A, RPL5, NISCH, PIK3R3, RPL7, MCCC2, PRKAB2, HRNR,
ACTB, APRT, VDAC1, ADK, SSRP1, HEATR1, EEF1B2, UTP18, CNBP, TTLL12, TNFRSF14, NCKAP1, AP2S1, EIF2AK4, HNRNPA2B1, NOP56, BUB3, ARL2, CBLB, RPS7, ARCN1, IPO7, BRD3, HK2, HNRNPR,
SFPQ, PLCG1, AGO1, KRT10, PABPC4, PSMD12, NONO, RPSA, KHDRBS1, CLTC, HSPA9, CRK, HACD3, WEE1, CSNK1A1, LIMK1, TAOK1, GAREM2, PPA1, PLK4, TTN, TBKBP1, DDX18, BLVRB, DCTPP1,
CD79A, ALDOA, CSK, RPL3, MCM4, MAPK14, NACA, SND1, HNRNPA3, SLK, CSE1L, ACTC1, CLK1, XPO1, EPN1, HNRNPA1, SYK, AZI2, IGF2R, PKN3, GIT1, ILF2, CACYBP, GP1BB, PNP,
DECR1, RARS1, BAIAP2, WDR36, VCP, PSMA4, RAB35, CCT2, MYO18A, RPS13, AGER, SEC24C, PCCB, RPS18, PRKAB1, MACF1, SRM, EIF3E, CHMP2A, KPNB1, PPP1CA, DDX1, EFNA1, STMN1, TUFM,
IRS4, HBE1, WASF3, FLNA, MRTO4, RPL23, PTK2, RPL30, SHC1, RPL22, SNRPF, H4C6, PAFAH1B3, DIAPH1, KRT9, PHB1, PIK3R2, INSR, PIK3C2B, CAMKK2, IMMT, SPEG, DRG1, DHX30, ESD,
UBC, CSNK1D, CAMK2D, NUDC, WDR44, CNOT1, MAP4K2, HID1, ARF5, SNRNP200, NTRK1, CCT4, SCAP, FRS2, MAPK9, ARHGAP20, EIF2AK1, RAC2, PPP1CC, CAPZA1, QARS, ARPC4, PTK2B, SSB, ASAP3,
TTYH2, MIF, PRDX1, CSNK2A1, DOK2, TFAM, PTPN18, IGF2BP2, SIK2, PKN1, KRT1, RPS14, COQ8A, ACO2, SEC16A, ATP5F1A, SDHA, IGF2BP1, STOM, SNRPD1, PSMD11, GRAMD1A, GNB1L, RPS4X, RPL18,
EEF1D, ADAMTSL4, MCM7, UBAP2L, CBL, PLEK2, KRT6C, NUP188, SNX3, GSK3A, RPS23, SMARCA5, SPTA1, EIF3A, ACP1, FYN, GANAB, HSPE1, UBASH3B, LGALS1, CSNK1G3, EMD, BTK, PTPRJ, DOK1,
UBR4, FSCN1, GAPDH, ATP5ME, LYPLA1, GTF2I, FASN, TPR, PSMB2, SF1, KRT5, MAPK1, EIF3D, HBA2, TCP1, PLEC, PPP2R1A, SORBS3, RPL13A, FER, RPS28, PDE4A, XPO5, MEMO1, TXN,
VDAC2, ABL1, CSNK1E, PTPN23, RACK1, PDCD6, SDCBP, TAB1, GLRX3, PIK3AP1, SLAIN2, IRS1, HNRNPK, FCGR2B, DNAJC7, LSM14A, YES1, CCT3, WASL, POP1, HBG2, MAPK6, YBX1, FERMT3, BRAF,
RCC2, TTC9C, VAPA, SDHB, EPHB2, MTHFD1, PRKCD, ANP32A, EFTUD2, PPT1, PRDX6, SRI, CCT6A, WIPF3, EIF3C, CYCS, LARS1, HP1BP3, PSMA1, AFF4, SRC, PRKCB, DDX3X, STAT5B, MAP3K3,
YWHAE, IST1, PSMC5, H3-4, PRKAA1, EIF4E, GOLGA7, GALK1, PDCD10, PSMD9, KRT8, TGFBR1, AKR7A2, CHCHD3, PPM1B, RCC1, NDUFS3, HSPA6, MBNL1, CDK7, DCK, CDK12, PPIH, PRKCA, ATAD3B,
PPP1CB, EPHA2, STON2, PCM1, WWOX, CDK5, PHF5A, RPS6KA2, FKBP4, KIRREL1, SNRNP70, STAMBP, AP2B1, YWHAZ, VCL, PCMT1, TANK, EDC4, DDX21, SIK3, IGHG1, ESYT1, PTBP1, PKMYT1, MACROH2A1,
CFL1, PMVK, KHSRP, TRIM21, GAREM1, BRK1, TUBB2B, TARDBP, LRBA, RPL19, FUBP3, EPHB1, WIPF2, GSTP1, CSRP1, SNRPD3, NDUFA2, KIF15, NCK1, PRKCQ, EIF4G2, RAP1B, EPB41L1, WASF1, SOS1,
LONP1, HBZ, FLNB, RPP30, CDK1, CCNH, RAN, SNRPD2, BOLA2, PIP4K2C, RSL1D1, FRYL, WDR77, SRP14, ITSN2, UCK2, SOS2, ARAF, RAPGEF1, PCBP1, ATP5F1B, TESK2, DBN1, ANXA1, PPIL1,
SART3, SH2B2, ULK3, HIP1, COASY, PCBP2, CAMK2G, NEK9, RPS11, EPS15, HNRNPU, EIF3L
